Organism: Mus musculus
Source: Gene Ontology annotations
Aspect: biological process
Evidence codes: IEA electronic annotation; IGI genetic interaction; IMP mutant phenotype; ISO sequence orthology

Genes annotated directly (4):
- Foxa2 (forkhead box A2): acts upstream of or within, IGI with Foxa2 (occurs in future hindbrain; results in acquisition of features of motor neuron) PMID:17922007; IGI with Foxa2 (occurs in future hindbrain; results in acquisition of features of serotonergic neuron) PMID:17922007; IMP (occurs in future hindbrain; results in acquisition of features of motor neuron) PMID:17922007; IMP (occurs in future hindbrain; results in acquisition of features of serotonergic neuron) PMID:17922007
- Gata2 (GATA binding protein 2): acts upstream of or within, IMP (occurs in rhombomere 2; results in acquisition of features of CNS neuron (sensu Vertebrata)) PMID:10357893; IMP (occurs in rhombomere 4; results in acquisition of features of CNS neuron (sensu Vertebrata)) PMID:10357893; IMP (occurs in rhombomere 5; results in acquisition of features of CNS neuron (sensu Vertebrata)) PMID:10357893; IMP (occurs in trigeminal ganglion; results in acquisition of features of CNS neuron (sensu Vertebrata)) PMID:10357893
- Nog (noggin): involved in, IEA; ISO
- Phox2b (paired-like homeobox 2b): acts upstream of or within, IMP (occurs in future hindbrain; results in acquisition of features of motor neuron) PMID:17922007; IMP (occurs in future hindbrain; results in acquisition of features of serotonergic neuron) PMID:17922007

Further genes annotated to more specific terms (30):
- Agtpbp1 (ATP/GTP binding protein 1)
- Atp2b2 (ATPase, Ca++ transporting, plasma membrane 2)
- Atp7a (ATPase, copper transporting, alpha polypeptide)
- Atxn2 (ataxin 2)
- Cacna1a (calcium channel, voltage-dependent, P/Q type, alpha 1A subunit)
- Cbln1 (cerebellin 1 precursor protein)
- Ccdc134 (coiled-coil domain containing 134)
- Cend1
- Faim2 (Fas apoptotic inhibitory molecule 2)
- Foxp2 (forkhead box P2)
- Grid2 (glutamate receptor, ionotropic, delta 2)
- Herc1 (HECT and RLD domain containing E3 ubiquitin protein ligase family member 1)
- Igsf3 (immunoglobulin superfamily, member 3)
- Kndc1 (kinase non-catalytic C-lobe domain (KIND) containing 1)
- Ldb1 (LIM domain binding 1)
- Lhx1 (LIM homeobox protein 1)
- Lhx5 (LIM homeobox protein 5)
- Nav2 (neuron navigator 2)
- Nfix (nuclear factor I/X)
- Nrxn1 (neurexin I)
- Ophn1 (oligophrenin 1)
- Prox1 (prospero homeobox 1)
- Psap (prosaposin)
- Rora (RAR-related orphan receptor alpha)
- Skor2 (SKI family transcriptional corepressor 2)
- Slc25a46 (solute carrier family 25, member 46)
- Ttc21b (tetratricopeptide repeat domain 21B)
- Ttll1 (tubulin tyrosine ligase-like 1)
- Ulk1 (unc-51 like kinase 1)
- Wnt7a (WNT family member 7A)

GO term: cell differentiation in hindbrain
The process in which relatively unspecialized cells acquire specialized structural and/or functional features that characterize the mature cells of the hindbrain. Differentiation includes the processes involved in commitment of a cell to a specific fate.
Identifier: GO:0021533
Parent terms: is a cell differentiation; part of hindbrain development
Child terms with annotated genes: cerebellar Purkinje cell differentiation (18); cerebellar granule cell differentiation (13)
